Gene set: cerebellum hypoplasia
Species: Mus musculus (genes given as human orthologs)
Database: Harmonizome dataset MPO Gene-Phenotype Associations
Link: http://www.informatics.jax.org/searches/Phat.cgi?id=MP:0000851
Set type: phenotype
Association: gene-phenotype associations from phenotyping studies of knockout mice
Measurement: association by various assays depending on phenotype

Genes (16):
FZD4, ERBB3, ZIC1, TP53, CSTB, CTNNA2, RPGRIP1L, SHH, CACNA1A, ZNF423, ZIC4, KIF14, COMMD3-BMI1, PURA, AHI1, DAB1
